glucose:proton symporter activity (GO:0005356)
Homo sapiens, miEAA, GO Annotations indirect mature

microRNAs (1):
- hsa-miR-335-5p
